Gene group: A-t rich interaction domain transcription regulators (ARID-TR)
Species: Drosophila melanogaster
Database: FlyBase gene groups
Identifier: FBgg0000767
Parent terms: subgroup of A-t rich interaction domain proteins (ARID)

Members (5):
- Jarid2 (Jumonji, AT rich interactive domain 2)
- osa (osa)
- htk (hat-trick)
- Kdm5 (Lysine demethylase 5)
- Bap170 (Brahma associated protein 170kD)
